Organism: Homo sapiens
Source: DSigDB
Evidence: kinase inhibitor profiling, Roche panel

Targets (1):
- PDPK1 (3-phosphoinositide dependent protein kinase 1): Ki 10.0 nM

Compound: CHEMBL1990583
